# GGGGACG

Organism: Homo sapiens
Source: miEAA, miRBase Seed family mature

microRNAs (1):
hsa-miR-3191-3p
